GO term: ribosomal small subunit assembly
Species: Macaca mulatta
Database: Gene Ontology annotations
Description: The aggregation, arrangement and bonding together of constituent RNAs and proteins to form the small ribosomal subunit.
Identifier: GO:0000028
Parent terms: is a protein-RNA complex assembly; part of ribosome assembly; part of ribosomal small subunit biogenesis
Child terms with annotated genes: cytosolic small ribosomal subunit assembly (3); mitochondrial small ribosomal subunit assembly (7)
Aspect: biological process
Evidence codes: IBA biological aspect of ancestor; IEA electronic annotation

Genes annotated directly (2):
- RPSA (ribosomal protein SA): involved in, IBA; IEA
- ERAL1 (Era like 12S mitochondrial rRNA chaperone 1): involved in, IBA; IEA

Genes annotated directly: involved in, IBA (5):
- PWP2 (PWP2 small subunit processome component)
- RRP7A (ribosomal RNA processing 7 homolog A)
- RPS28 (ribosomal protein S28)
- RPS14 (ribosomal protein S14)
- A0A1D5QMI1

Further genes annotated to more specific terms (9):
- ABT1 (activator of basal transcription 1)
- MCAT (malonyl-CoA-acyl carrier protein transacylase)
- METTL15 (methyltransferase like 15)
- METTL17 (methyltransferase like 17)
- NOA1 (nitric oxide associated 1)
- PRKDC (protein kinase, DNA-activated, catalytic subunit)
- RBFA (ribosome binding factor A)
- TFB1M (transcription factor B1, mitochondrial)
- XRCC5 (X-ray repair cross complementing 5)
